positive regulation of cellular defense response (GO:0010186)
Mus musculus, miEAA, GO Annotations indirect mature

microRNAs (1):
mmu-miR-487b-3p
